Seh1-associated complex
Xenopus tropicalis, Gene Ontology annotations

A GTPase-activating protein (GAP) complex that regulates TORC1 signaling by interacting with the Rag GTPase. In S. cerevisiae the complex contains Seh1p, Sec13p, Npr2p, Npr3p, Iml1p, Mtc5p, Rtc1p, and Sea4p.

Identifier: GO:0035859
Synonyms: GATOR complex; SEA complex
Parent terms: is a protein-containing complex
Child terms with annotated genes: GATOR2 complex (3); GATOR1 complex (2)
Aspect: cellular component
Evidence codes: IBA biological aspect of ancestor; IEA electronic annotation

Genes annotated directly (2):
- wdr59 (WD repeat domain 59): part of, IEA; IBA
- seh1l (SEH1 like nucleoporin): part of, IBA

Further genes annotated to more specific terms (4):
castor2, nprl2, nprl3, wdr24
